Organism: Bos taurus
Source: Gene Ontology annotations
Aspect: biological process
Evidence codes: IEA electronic annotation; ISS sequence or structural similarity

Genes annotated directly (3):
- SRR (serine racemase): involved in, IEA
- SDS (serine dehydratase): involved in, IEA; ISS
- ME3 (malic enzyme 3): involved in, IEA

GO term: pyruvate biosynthetic process
The chemical reactions and pathways resulting in the formation of pyruvate, 2-oxopropanoate.
Identifier: GO:0042866
Synonyms: pyruvate anabolism; pyruvate biosynthesis; pyruvate formation; pyruvate synthesis
Parent terms: is a pyruvate metabolic process; is a monocarboxylic acid biosynthetic process
